15-hydroxyprostaglandin dehydrogenase (NADP+) activity
Homo sapiens, Gene Ontology annotations

Catalysis of the reaction: NADP+ + prostaglandin E(1) = 15-dehydro-prostaglandin E1 + H+ + NADPH.

Identifier: GO:0047021
Parent terms: is a oxidoreductase activity, acting on the CH-OH group of donors, NAD or NADP as acceptor
Aspect: molecular function
Evidence codes: EXP inferred from experiment; IEA electronic annotation; ISS sequence or structural similarity

Genes annotated directly (1):
- CBR1 (carbonyl reductase 1): enables, EXP PMID:7005231; IEA; ISS
